Organism: Homo sapiens
Source: DisGeNET, curated associations
Class: Finding

Associated genes (5):
- ATP7A (ATPase copper transporting alpha): score 0.30; CTD; 2 papers
- GDNF (glial cell derived neurotrophic factor): score 0.30; CTD; 1 papers
- PITX3 (paired like homeodomain 3): score 0.30; CTD; 1 papers
- ALDH5A1 (aldehyde dehydrogenase 5 family member A1): score 0.30; CTD; 1 papers
- CNDP1 (carnosine dipeptidase 1): score 0.30; CTD; 1 papers

Disease: Focal Neurologic Deficits
UMLS: C0746857
